Organism: Homo sapiens
Source: TransmiR v3, ChIP-seq

Level 1: binding at a predicted promoter (219):
hsa-mir-671, hsa-mir-9903, hsa-mir-5584, hsa-mir-7152, hsa-mir-10398, hsa-mir-1183, hsa-mir-6731, hsa-mir-1843, hsa-mir-4296, hsa-mir-4793, hsa-mir-301a, hsa-mir-4469, hsa-mir-3678, hsa-mir-151a, hsa-mir-6737, hsa-mir-4750, hsa-let-7c, hsa-mir-6079, hsa-mir-6516, hsa-mir-6129, hsa-mir-520c, hsa-mir-6874, hsa-mir-6819, hsa-mir-604, hsa-mir-33a,
hsa-mir-3124, hsa-mir-555, hsa-mir-6089-1, hsa-mir-8089, hsa-mir-597, hsa-mir-3675, hsa-mir-3661, hsa-mir-6835, hsa-mir-4508, hsa-mir-1302-2, hsa-mir-525, hsa-mir-7155, hsa-mir-3199-2, hsa-mir-626, hsa-mir-4767, hsa-mir-1233-1, hsa-mir-3652, hsa-mir-1271, hsa-mir-3609, hsa-mir-3147, hsa-mir-4794, hsa-mir-3667, hsa-mir-2276, hsa-mir-3714, hsa-mir-5693,
hsa-mir-422a, hsa-mir-4687, hsa-mir-4645, hsa-mir-4797, hsa-mir-583, hsa-mir-190a, hsa-mir-643, hsa-mir-564, hsa-mir-1281, hsa-mir-4505, hsa-mir-7-1, hsa-mir-3136, hsa-mir-15b, hsa-mir-6810, hsa-mir-548e, hsa-mir-3939, hsa-mir-12136, hsa-mir-6818, hsa-mir-5087, hsa-mir-1207, hsa-mir-12115, hsa-mir-523, hsa-mir-1302-3, hsa-mir-551b, hsa-mir-5696,
hsa-mir-9-3, hsa-mir-4657, hsa-mir-2355, hsa-mir-129-2, hsa-mir-4678, hsa-mir-128-1, hsa-mir-4539, hsa-mir-3648-1, hsa-mir-5680, hsa-mir-4464, hsa-mir-4420, hsa-mir-4453, hsa-mir-582, hsa-mir-1301, hsa-mir-6084, hsa-mir-548ac, hsa-mir-2909, hsa-mir-548u, hsa-mir-6077, hsa-mir-6813, hsa-mir-518f, hsa-mir-4514, hsa-mir-101-1, hsa-mir-1289-1, hsa-mir-7845,
hsa-mir-4659b, hsa-mir-4519, hsa-mir-6730, hsa-mir-6505, hsa-mir-6775, hsa-mir-6508, hsa-mir-638, hsa-mir-4434, hsa-mir-1343, hsa-mir-8078, hsa-mir-3665, hsa-mir-6764, hsa-mir-12130, hsa-mir-10396a, hsa-mir-4729, hsa-mir-486-1, hsa-mir-6868, hsa-mir-6724-1, hsa-mir-4457, hsa-mir-7111, hsa-mir-1302-10, hsa-mir-4688, hsa-mir-4748, hsa-mir-4442, hsa-mir-526a-1,
hsa-mir-6722, hsa-mir-139, hsa-mir-942, hsa-mir-4504, hsa-mir-10393, hsa-mir-3125, hsa-mir-4304, hsa-mir-454, hsa-mir-505, hsa-mir-1205, hsa-mir-99a, hsa-mir-4507, hsa-mir-1208, hsa-mir-3140, hsa-mir-4736, hsa-mir-670, hsa-mir-2392, hsa-mir-8063, hsa-mir-6529, hsa-mir-4660, hsa-mir-5188, hsa-mir-3143, hsa-mir-3199-1, hsa-mir-3648-2, hsa-mir-3975,
hsa-mir-5093, hsa-mir-10397, hsa-mir-1206, hsa-mir-4746, hsa-mir-4538, hsa-mir-8055, hsa-mir-5704, hsa-mir-7850, hsa-mir-1538, hsa-mir-1284, hsa-mir-617, hsa-mir-4446, hsa-mir-629, hsa-mir-4477b, hsa-mir-3921, hsa-mir-16-2, hsa-mir-4537, hsa-mir-563, hsa-mir-6783, hsa-mir-1976, hsa-mir-520b, hsa-mir-4425, hsa-mir-618, hsa-mir-9-2, hsa-mir-6859-2,
hsa-mir-938, hsa-mir-2682, hsa-mir-1288, hsa-mir-10399, hsa-mir-3610, hsa-mir-12128, hsa-mir-640, hsa-mir-4486, hsa-mir-3671, hsa-mir-153-1, hsa-mir-4712, hsa-mir-1255b-2, hsa-mir-6090, hsa-mir-128-2, hsa-mir-4522, hsa-mir-4674, hsa-mir-6793, hsa-mir-6853, hsa-mir-4755, hsa-mir-579, hsa-mir-10401, hsa-mir-548d-2, hsa-mir-630, hsa-let-7g, hsa-mir-6784,
hsa-mir-12127, hsa-mir-518b, hsa-mir-4706, hsa-mir-6724-3, hsa-mir-922, hsa-mir-4515, hsa-mir-6073, hsa-mir-3605, hsa-mir-4466, hsa-mir-613, hsa-mir-3188, hsa-mir-6742, hsa-mir-5186, hsa-mir-6080, hsa-mir-125b-2, hsa-mir-196b, hsa-mir-620, hsa-mir-7-3, hsa-mir-550a-1

Level 2: binding at a promoter supported by high-throughput data (246):
hsa-mir-30d, hsa-mir-943, hsa-mir-3658, hsa-mir-1226, hsa-mir-3175, hsa-mir-558, hsa-mir-7974, hsa-mir-4523, hsa-mir-1303, hsa-mir-6884, hsa-mir-6873, hsa-mir-6758, hsa-mir-6839, hsa-mir-7161, hsa-mir-4499, hsa-mir-1914, hsa-mir-937, hsa-mir-24-2, hsa-mir-5003, hsa-mir-600, hsa-mir-4744, hsa-mir-5001, hsa-mir-744, hsa-mir-648, hsa-mir-6825,
hsa-mir-5000, hsa-mir-1292, hsa-mir-3165, hsa-mir-3692, hsa-mir-5190, hsa-mir-548c, hsa-mir-7705, hsa-mir-4781, hsa-mir-16-1, hsa-mir-8066, hsa-mir-4753, hsa-mir-6514, hsa-mir-7976, hsa-mir-5582, hsa-mir-29c, hsa-mir-4651, hsa-mir-4308, hsa-mir-8072, hsa-mir-6734, hsa-mir-6804, hsa-mir-6070, hsa-mir-6859-3, hsa-mir-1252, hsa-mir-4673, hsa-mir-3654,
hsa-mir-15a, hsa-mir-4714, hsa-mir-612, hsa-mir-22, hsa-mir-632, hsa-mir-3142, hsa-mir-1276, hsa-mir-7150, hsa-mir-4668, hsa-mir-4503, hsa-mir-4641, hsa-mir-3134, hsa-mir-647, hsa-mir-95, hsa-mir-5096, hsa-mir-181b-1, hsa-mir-378j, hsa-mir-548al, hsa-mir-1909, hsa-mir-550a-3, hsa-mir-548aw, hsa-mir-548ar, hsa-mir-601, hsa-mir-5047, hsa-mir-30c-1,
hsa-mir-6889, hsa-mir-628, hsa-mir-6852, hsa-mir-3153, hsa-mir-3135a, hsa-mir-7108, hsa-mir-6840, hsa-mir-5682, hsa-mir-103a-1, hsa-mir-616, hsa-mir-7706, hsa-mir-6767, hsa-mir-6806, hsa-mir-580, hsa-mir-4639, hsa-mir-4653, hsa-mir-3657, hsa-mir-6866, hsa-mir-1294, hsa-mir-3115, hsa-mir-1539, hsa-mir-4476, hsa-mir-378e, hsa-mir-6816, hsa-mir-6740,
hsa-mir-6848, hsa-mir-6844, hsa-mir-1285-1, hsa-mir-1291, hsa-mir-1273c, hsa-mir-636, hsa-mir-3614, hsa-mir-6861, hsa-mir-5009, hsa-mir-4317, hsa-mir-21, hsa-mir-5091, hsa-mir-548s, hsa-mir-3680-1, hsa-mir-191, hsa-mir-5687, hsa-mir-223, hsa-mir-4741, hsa-mir-32, hsa-mir-4721, hsa-mir-4422, hsa-mir-548o-2, hsa-mir-6834, hsa-mir-4480, hsa-mir-6802,
hsa-mir-762, hsa-mir-1244-1, hsa-mir-611, hsa-mir-4799, hsa-mir-4633, hsa-mir-181a-1, hsa-mir-4655, hsa-mir-30e, hsa-mir-146a, hsa-mir-1306, hsa-mir-621, hsa-mir-6782, hsa-mir-3651, hsa-mir-4306, hsa-mir-4424, hsa-mir-5006, hsa-mir-101-2, hsa-mir-5581, hsa-mir-4761, hsa-mir-3688-2, hsa-mir-1204, hsa-mir-4511, hsa-mir-4677, hsa-mir-6859-1, hsa-mir-1278,
hsa-mir-3941, hsa-mir-3146, hsa-mir-23a, hsa-mir-4663, hsa-mir-27a, hsa-mir-3607, hsa-mir-4485, hsa-mir-590, hsa-mir-6502, hsa-mir-562, hsa-mir-425, hsa-mir-4449, hsa-mir-553, hsa-mir-1304, hsa-mir-7851, hsa-mir-5094, hsa-mir-4646, hsa-mir-4637, hsa-mir-3157, hsa-mir-155, hsa-mir-6132, hsa-mir-7107, hsa-mir-6877, hsa-mir-142, hsa-mir-26b,
hsa-mir-6805, hsa-mir-4659a, hsa-mir-5706, hsa-mir-6847, hsa-mir-586, hsa-mir-5587, hsa-mir-4540, hsa-mir-340, hsa-mir-6803, hsa-mir-7848, hsa-mir-1254-1, hsa-mir-4461, hsa-mir-4804, hsa-mir-4782, hsa-mir-1255a, hsa-mir-3064, hsa-mir-4742, hsa-mir-4470, hsa-mir-591, hsa-mir-6791, hsa-mir-3662, hsa-mir-576, hsa-mir-107, hsa-mir-3150a, hsa-mir-765,
hsa-mir-644a, hsa-mir-3128, hsa-mir-548t, hsa-mir-6509, hsa-mir-4723, hsa-mir-1200, hsa-mir-5690, hsa-mir-1253, hsa-mir-3618, hsa-mir-3121, hsa-mir-4745, hsa-mir-625, hsa-mir-548aq, hsa-mir-3679, hsa-mir-760, hsa-mir-1248, hsa-mir-548aa-2, hsa-mir-6133, hsa-mir-3942, hsa-mir-5194, hsa-mir-6512, hsa-mir-761, hsa-mir-4526, hsa-mir-3613, hsa-mir-4774,
hsa-mir-6125, hsa-mir-3655, hsa-mir-3176, hsa-mir-3173, hsa-mir-3684, hsa-mir-3139, hsa-mir-548d-1, hsa-mir-4771-2, hsa-mir-4738, hsa-mir-4707, hsa-let-7i, hsa-mir-29b-2, hsa-mir-4263, hsa-mir-607, hsa-mir-1296, hsa-mir-4676, hsa-mir-3160-1, hsa-mir-6515, hsa-mir-3922, hsa-mir-30b, hsa-mir-6769a

Transcription factor: AFF1 (ALF transcription elongation factor 1)
